Compound: Calcium Phosphate
Species: Homo sapiens
Database: Probes & Drugs

Targets (9):
- CHP1 (calcineurin like EF-hand protein 1): agonist
- CASR (calcium sensing receptor): agonist
- CADPS (calcium dependent secretion activator): agonist
- CADPS2 (calcium dependent secretion activator 2): agonist
- CALM3 (calmodulin 3): agonist
- PDCD6 (programmed cell death 6): agonist
- CALM2 (calmodulin 2): agonist
- CALM1 (calmodulin 1): agonist
- NRXN1 (neurexin 1): agonist
